# TEAD2 (TEA domain transcription factor 2)

Organism: Homo sapiens
Source: TransmiR v3, ChIP-seq

Level 1: binding at a predicted promoter (6):
hsa-mir-12136, hsa-mir-3978, hsa-mir-4793, hsa-mir-652, hsa-mir-6846, hsa-mir-7-3

Level 2: binding at a promoter supported by high-throughput data (4):
- hsa-mir-301a
- hsa-mir-4485
- hsa-mir-454
- hsa-mir-6875
